Diabetic Nephropathies
Homo sapiens, Rat Genome Database disease ontology annotations

KIDNEY injuries associated with diabetes mellitus and affecting KIDNEY GLOMERULUS; ARTERIOLES; KIDNEY TUBULES; and the interstitium. Clinical signs include persistent PROTEINURIA, from microalbuminuria progressing to ALBUMINURIA of greater than 300 mg/24 h, leading to reduced GLOMERULAR FILTRATION RATE and END-STAGE RENAL DISEASE.

Identifier: DOID:9002165
Synonyms: diabetic glomerulosclerosis; Diabetic Kidney Disease; Diabetic Kidney Diseases; Diabetic Nephropathy; Intracapillary Glomerulosclerosis; Kimmelstiel Wilson disease
Parent terms: is a kidney disease; is a Diabetes Complications
Evidence codes: EXP inferred from experiment; IAGP association of genotype and phenotype; IDA direct assay; IEA electronic annotation; IEP expression pattern; IMP mutant phenotype; ISO sequence orthology; TAS traceable author statement

Genes annotated directly (290):
- NOS1: treatment, ISO PMID:10966937; ISO PMID:23548923
- CRP: IEP PMID:22590912 | disease progression, IDA PMID:22885250
- ADRA2B: IAGP PMID:15660746
- UBA52: IEP PMID:17634209
- HLA-DMA: IEP PMID:35592524
- NAT2: IAGP PMID:10591543
- TRIP10 (thyroid hormone receptor interactor 10): treatment, ISO PMID:26097534
- HGF: IMP PMID:16340242
- GATM: ISO PMID:26364511
- ASIP: ISO from CTD PMID:37769864
- FN1: EXP from CTD PMID:24413998; IEP PMID:35592524; ISO PMID:16301823 | treatment, ISO PMID:22736507
- GSR (glutathione-disulfide reductase): IEP PMID:23626958 | treatment, ISO PMID:24947049
- ITGA2: severity, IDA PMID:8989742
- NFE2L2: EXP from CTD PMID:20103708; ISO PMID:21439372 | treatment, ISO PMID:23064900
- SOD3: ISO PMID:19470681
- CFL1: ISO PMID:24726496
- GLO1: IAGP PMID:21738003
- CASP7: treatment, ISO PMID:28456626
- ACE: EXP from CTD PMID:10099885; IAGP PMID:10862638; IEA from GAD PMID:15118671; 1 more | susceptibility, IAGP PMID:8314010 | treatment, ISO PMID:23803175
- LTA: IAGP PMID:18575614
- ITGB2: IEP PMID:35592524
- VTN: ISO PMID:11728964
- MIR21: ISO PMID:30847937
- FGF21: IEP PMID:25625802
- MFN2: EXP from CTD PMID:27997345 | treatment, ISO PMID:26123583; ISO PMID:27997345
- GRK2: treatment, ISO PMID:23196710
- SOD1: IAGP PMID:17914031; IMP PMID:11522679; ISO PMID:19470681
- G6PD (glucose-6-phosphate dehydrogenase): treatment, ISO PMID:21987533
- APOA1 (apolipoprotein A1): IEP PMID:9829487
- NFATC1: ISO PMID:26481166
- CNDP2 (carnosine dipeptidase 2): EXP from CTD PMID:21573905
- REN: ISO PMID:15489960
- HAVCR1 (hepatitis A virus cellular receptor 1): IEP PMID:22015481; ISO PMID:22997966 | disease progression, IEP PMID:20980978
- ENPP1: IAGP PMID:19506043
- XDH: treatment, ISO PMID:19458127; ISO PMID:22302365
- CCN2: ISO PMID:19065061; ISO PMID:19895808 | treatment, ISO PMID:34018383
- CASP12: ISO PMID:19301230
- AGTR1: IAGP PMID:12476891; ISO PMID:12172324
- SREBF1 (sterol regulatory element binding transcription factor 1): IMP PMID:17961514; ISO PMID:16046298; ISO PMID:16936198; 2 more
- HAS2: ISO PMID:18441392
- DGKH: EXP from CTD PMID:20665664
- CYP19A1: treatment, ISO PMID:22301628
- VEGFA: EXP from CTD PMID:18630688; IEP PMID:15610240
- TXNIP: EXP from CTD PMID:17582205
- SLC2A1: IAGP PMID:15745834; IAGP PMID:26337659 | treatment, ISO PMID:22707888
- PLAU: ISO PMID:15322501
- IRS2: IEP PMID:23617393
- HIF1A: treatment, ISO PMID:17914354; ISO PMID:17967803
- IGFBP1: IAGP PMID:16306374
- NOS3 (nitric oxide synthase 3): EXP from CTD PMID:20042665 | susceptibility, IAGP PMID:10868974 | treatment, ISO PMID:29336891
- UTS2: IEP PMID:15492948; ISO PMID:18796544 | disease progression, IEP PMID:15476950
- CACNA1B: treatment, ISO PMID:27273361
- HSPA1B: IAGP PMID:18518860
- CXCL10: IEP PMID:17425653; IEP PMID:19073786
- COL4A1: EXP from CTD PMID:18682491; ISO PMID:17582205; ISO PMID:19466391
- MAPK1: IEP PMID:19923143
- IL1B: ISO PMID:19769609; ISO PMID:22086159
- ADIPOQ: EXP from CTD PMID:17942768; IAGP PMID:23260797; IEP PMID:21945031 | disease progression, IEP PMID:17970779
- ACE2: EXP from CTD PMID:12623933; IEP PMID:19034303; IEP PMID:19077419; 1 more
- MAPK14: ISO PMID:19066844
- BGLAP: IEP PMID:9347246
- MMP3: IEP PMID:9211353
- FTO: IAGP PMID:29410390 | susceptibility, IAGP PMID:29154870; IAGP PMID:34134115
- SOD2: EXP from CTD PMID:24819633; IAGP from ClinVar; IAGP PMID:17192491
- TGFBI: EXP from CTD PMID:18682491; ISO PMID:12911551
- GRK3: treatment, ISO PMID:23196710
- CYP2J2: IDA PMID:21742052
- HSPA5: ISO PMID:19301230
- NTRK2: ISO PMID:20557422
- GPX1: IAGP PMID:16249459; ISO PMID:17609286 | treatment, ISO PMID:32592386
- FBN1: ISO PMID:16380460 | onset, ISO PMID:16395273
- CD36: ISO PMID:15737001
- THBS1: ISO PMID:17878288
- PRKCE: EXP from CTD PMID:20665664
- AGER: IAGP PMID:14747204; IEP PMID:23091285; ISO PMID:12651605; 1 more | susceptibility, IAGP PMID:21533139 | treatment, ISO PMID:12651605; ISO PMID:21856399; ISO PMID:34018383
- STAT3 (signal transducer and activator of transcription 3): treatment, ISO PMID:22745068
- PAX2: ISO PMID:15149326
- ALPK1: EXP from CTD PMID:27542954
- MTHFR (methylenetetrahydrofolate reductase): susceptibility, IAGP PMID:14737040
- PLAT: IEP PMID:16598198
- CCL11: IEP PMID:21113841
- ADRB3: IAGP PMID:9867224
- CCL2: EXP from CTD PMID:16374426; ISO PMID:18031723; ISO PMID:19369290 | disease progression, IEP PMID:19097668; IEP PMID:19409809 | susceptibility, ISO PMID:17968528
- CCL20: ISO PMID:17664181
- CCR2: ISO PMID:17631861
- TLR2: ISO PMID:20628242; ISO PMID:21617141 | treatment, ISO PMID:24739281
- PRSS1: IEP PMID:18428024
- FLT1: IEP PMID:15610240
- CCL5: IEP PMID:18326229 | susceptibility, IAGP PMID:12610055
- EPO: IAGP PMID:18458324; IDA PMID:19356735; IEP PMID:19619913
- UTS2R: IEP PMID:15492948; ISO PMID:18796544
- HMOX1: treatment, ISO PMID:21849637
- BDKRB2: susceptibility, ISO PMID:17596525
- MMP9: IAGP PMID:11576356 | treatment, ISO PMID:23384615
- MMP12: IAGP PMID:21277817
- TGFB1: EXP from CTD PMID:18682491; ISO PMID:19211686 | treatment, ISO PMID:24074026
- GFPT1: IEP PMID:9519709
- ATP5F1B (ATP synthase F1 subunit beta): treatment, ISO PMID:22591908
- LMNA: IAGP PMID:16117820
- PON1: EXP from CTD PMID:26884296; IDA PMID:19207863 | susceptibility, IAGP PMID:15270786
- UCP2: treatment, ISO PMID:22848482
- NPHS1: ISO PMID:21617141 | treatment, ISO PMID:17624267; ISO PMID:24173355; ISO PMID:30862474
- ARG2 (arginase 2): ISO PMID:21926276
- CASP3: ISO PMID:19601660 | treatment, ISO PMID:28456626; ISO PMID:29606028
- PDGFRB: IEP PMID:15067514
- TNFRSF11B: disease progression, IEP PMID:18719882 | treatment, IEP PMID:20727867
- APOB: IEP PMID:19324028
- HLA-DMB: IEP PMID:35592524
- TP53: ISO PMID:17901943
- LNPEP: IEP PMID:1789335
- AXL: EXP from CTD PMID:12644472; TAS PMID:15619028
- ENPEP: EXP from CTD PMID:28468961
- SERPINB7: IAGP PMID:19690890; IMP PMID:16443768
- TNFSF10 (TNF superfamily member 10): IEP PMID:18287563
- CSF1R: ISO PMID:32141565 | disease progression, ISO PMID:19466391
- TIMP2: ISO PMID:17491697
- DKK1: ISO PMID:20019166
- DCN: IAGP PMID:12187087; IEP PMID:11259366; ISO PMID:16868749; 1 more
- BDNF: ISO PMID:20557422
- PON2: IAGP PMID:11206400; IAGP PMID:11918623
- INS: EXP from CTD PMID:2143390 | resistance, ISO PMID:22068113
- TGFBR2: EXP from CTD PMID:15496156
- CTSD: EXP from CTD PMID:28468961
- ACTN1 (actinin alpha 1): IEP PMID:35592524
- PROS1: IEP PMID:29511111; ISO PMID:29511111 | severity, ISO PMID:29511111 | treatment, IMP PMID:29511111
- TREM1 (triggering receptor expressed on myeloid cells 1): IEP PMID:30478987 | treatment, ISO PMID:29331667; ISO PMID:30478987
- CAPN10: ISO PMID:22012129
- VDAC2: EXP from CTD PMID:19634143
- CCNE1: ISO PMID:17825795
- BECN1: ISO PMID:21866636
- AQP2: IEP PMID:12218327
- MTOR: ISO PMID:21606597; ISO PMID:23827786 | susceptibility, IAGP PMID:28536139
- CASP8: treatment, ISO PMID:28456626; ISO PMID:29606028
- KLKB1: disease progression, IEP PMID:12716755
- PGF: disease progression, IEP PMID:21988672
- RETN: IEP PMID:21425555
- MMP2: ameliorates, ISO PMID:37643020 | treatment, ISO PMID:23384615
- SPP1: ISO PMID:12032186
- EPHX2: ISO PMID:21832210
- SERPINF1: IEP PMID:18523656; ISO PMID:15616035 | treatment, IDA PMID:23884140
- SELP: ISO PMID:18471420 | severity, IEP PMID:18026823
- SERPINE1: EXP from CTD PMID:18682491; IEP PMID:10809802; ISO PMID:15322501 | treatment, ISO PMID:26712211
- AHSG: IEP PMID:15698447
- TNF: IAGP PMID:16141456; ISO PMID:12969138; ISO PMID:16336586; 1 more
- PPARGC1A (PPARG coactivator 1 alpha): IAGP PMID:19900151; IEP PMID:21784897
- TNFAIP1 (TNF alpha induced protein 1): EXP from CTD PMID:20665664
- TRPC1: ISO PMID:18184923
- HSPA1A: IAGP PMID:18518860
- PTH: IAGP PMID:22777106
- HFE (homeostatic iron regulator): IAGP PMID:15347835
- ICAM1: IAGP PMID:18505543; IEP PMID:18299691; ISO PMID:19246972; 1 more
- AGTR2: ISO PMID:18565281
- EGF: IEP PMID:17475821
- TCF7L2: IAGP PMID:19506043
- COL6A3: IEP PMID:35592524
- CNDP1: EXP from CTD PMID:17942768; IAGP PMID:21393041
- PTGDS: susceptibility, ISO PMID:15970590
- JAK2: treatment, ISO PMID:22745068
- RELA: EXP from CTD PMID:17900838
- AGT: EXP from CTD PMID:17890855; IAGP PMID:10862638; IAGP PMID:8772723; 1 more | disease progression, IAGP PMID:19014923
- LAMB2: ISO PMID:19864299
- IGF1: IEP PMID:17194636; ISO PMID:10444029
- CD38: IDA PMID:19300526; ISO PMID:19073639
- IGF2: IDA PMID:9336345; ISO PMID:8764603; ISO PMID:9336345
- PRMT1: treatment, ISO PMID:23159951
- NPPB: IEP PMID:10404802; ISO PMID:16917760
- ENG (endoglin): IEP PMID:19395281
- TLR4: ISO PMID:22021706
- CCR5: IAGP PMID:17428349 | susceptibility, IAGP PMID:12610055
- BMP7: ISO PMID:17437042
- PDGFRA: IEP PMID:35592524
- FBXW12: EXP from CTD PMID:36073553
- KNG1: IAGP PMID:17065357
- APOC1: IEP PMID:12753304
- IFNG: ISO PMID:22286547
- MDK: EXP from CTD PMID:17607302
- SREBF2: ISO PMID:16046298; ISO PMID:16936198
- CTLA4 (cytotoxic T-lymphocyte associated protein 4): IEP PMID:18026823
- C5: ISO PMID:25662584
- APOE: ISO PMID:22859852 | susceptibility, IAGP PMID:21127830
- GAS6: EXP from CTD PMID:12644472; TAS PMID:15619028
- PDGFA: IEP PMID:12808179
- ERRFI1: ISO PMID:10749885
- PTEN: ISO PMID:16804083
- PTGS2: ISO PMID:17112505; ISO PMID:21441310
- HDAC2: IEP PMID:24717296; ISO PMID:24717296
- TF: ISO PMID:23468095
- POSTN: ISO PMID:22167593
- ALB: EXP from CTD PMID:16380483; IEP PMID:19246226; ISO PMID:19397971; 2 more
- SPARC: ISO PMID:8569083
- CPB2: IEP PMID:12574207 | susceptibility, IAGP PMID:22932273
- CYP11B2: susceptibility, IAGP PMID:16672053
- MTRR: IAGP PMID:18774994
- CXCR2: treatment, ISO PMID:22791342
- ACVR1: ISO PMID:11675415
- IL6: IDA PMID:18716362; ISO PMID:19052104 | susceptibility, IAGP PMID:19542902
- CD40LG: IEP PMID:18756582
- PDGFB: IEP PMID:15067514
- HDAC4: IEP PMID:24717296; ISO PMID:24717296 | treatment, ISO PMID:24717296
- LCN2: IEP PMID:22015481; ISO PMID:22997966
- YY1: EXP from CTD PMID:35445903
- FUCA1: IEP PMID:8343614
- GPX3: IEP PMID:17269729 | treatment, ISO PMID:32592386
- PECAM1 (platelet and endothelial cell adhesion molecule 1): IEP PMID:15042541
- PRSS2: IEP PMID:18428024
- HNF4A: ISO PMID:18184923
- IL1RN: susceptibility, IAGP PMID:16174285
- GSTT1: disease progression, IAGP PMID:15927971
- FAS: IEP PMID:17851466; IEP PMID:18287563; ISO PMID:12861046
- NDUFS3: ISO PMID:22903132 | treatment, ISO PMID:22591908
- HLA-DRA (major histocompatibility complex, class II, DR alpha): IEP PMID:35592524
- CAV1: IEP PMID:35592524
- CASP9: treatment, ISO PMID:29606028; ISO PMID:30038056
- APOC3: IAGP PMID:16813599
- GIPR: IMP PMID:19211686
- SOCS1: treatment, ISO PMID:31599432
- VCAM1 (vascular cell adhesion molecule 1): IEP PMID:20138682; ISO PMID:23303408
- CUBN (cubilin): ISO PMID:17037740
- KDM6A: ISO PMID:23508046
- MIR146A: exacerbates, ISO PMID:26647423
- AOC3: EXP from CTD PMID:14977883
- HLA-DPB1 (major histocompatibility complex, class II, DP beta 1): IEP PMID:35592524
- COL1A1: ISO PMID:22903132
- GFPT2: susceptibility, IAGP PMID:14764791
- PARP1: ISO PMID:20621183
- IL10: susceptibility, IAGP PMID:19031431
- RHOA: IEP PMID:35592524
- COL1A2: IEP PMID:35592524
- KCNN4: ameliorates, ISO PMID:24733189; ISO PMID:29425253
- HTR2A: IMP PMID:12213354; ISO PMID:18175064
- NOX4: ISO PMID:16135519; ISO PMID:17511984
- VDAC1: EXP from CTD PMID:19634143
- APOH: IEP PMID:11302005
- LEPR: EXP from CTD PMID:28130181
- ADORA1 (adenosine A1 receptor): ISO PMID:19552053
- HLA-B: IEP PMID:35592524
- MIR145: EXP from CTD PMID:24223694
- KEAP1: ISO PMID:21439372
- KDR: EXP from CTD PMID:18630688
- AKR1B1: IEP PMID:9215310 | susceptibility, IAGP PMID:9000706
- FASLG: IEP PMID:17851466
- CREB1: susceptibility, ISO PMID:15862029
- TNFRSF1B: IEP PMID:16408124; IEP PMID:19073786 | onset, IEP PMID:22266664
- ESR1: IAGP PMID:18305958; ISO PMID:16464734
- SMAD6: ISO PMID:17437042
- FMOD: IEP PMID:11259366; ISO PMID:16868749
- F2: IAGP PMID:21574459; IEP PMID:14983223 | disease progression, IEP PMID:21955218
- GSK3B: treatment, ISO PMID:26888388
- FGF2: IEP PMID:19279131
- MLLT3: treatment, ISO PMID:23077601
- RBP4: disease progression, IEP PMID:17568782
- HSD11B1: susceptibility, IAGP PMID:32453474
- ELMO1: EXP from CTD PMID:17942768
- EDN1: IEP PMID:18346810
- TNFRSF1A: IEP PMID:19073786; IEP PMID:22042131
- GRK6: treatment, ISO PMID:23196710
- CYBA: IAGP PMID:14747204
- CAT: ISO PMID:20299359; ISO PMID:21525431; ISO PMID:21686137; 1 more
- CST3: IEP PMID:19132849; ISO PMID:18946178
- VWF: IEP PMID:35592524
- PPARG (peroxisome proliferator activated receptor gamma): EXP from CTD PMID:28182703; ISO PMID:18388116; ISO PMID:18780770
- TGIF1 (TGFB induced factor homeobox 1): ISO PMID:15153551
- TINAG: EXP from CTD PMID:19634143
- IGF1R: ISO PMID:19008912
- GRK4 (G protein-coupled receptor kinase 4): ISO PMID:23196710
- LEP (leptin): ISO PMID:22773754
- HDAC5: IEP PMID:24717296; ISO PMID:24717296
- LPL: susceptibility, IAGP PMID:16813599
- C3: ISO PMID:19200691; ISO PMID:25662584
- F3: IEP PMID:15004866
- XYLT1: IAGP PMID:17003309
- GHR (growth hormone receptor): ISO PMID:10541297; ISO PMID:10990443; ISO PMID:15066219 | susceptibility, ISO PMID:10614635
- PRKCB: IEP PMID:35592524; ISO PMID:12540629
- AZIN1: treatment, ISO PMID:26751697
- APOA2: IEP PMID:11126402; IEP PMID:9829487
- KL: treatment, ISO PMID:24136780
- FABP2: IAGP PMID:16249461
- EPAS1: treatment, ISO PMID:17914354; ISO PMID:17967803
- HSPB1: IEP PMID:21931298; ISO PMID:21931298
- NQO1: treatment, ISO PMID:21457706
- EDNRA: ISO PMID:21191784
- HSPA8: IEP PMID:17330940
- CDKN1A: EXP from CTD PMID:27652271
- CDKN1B (cyclin dependent kinase inhibitor 1B): ISO PMID:15698433; ISO PMID:16805985
- CLU: treatment, ISO PMID:18949565
- EP300: ISO PMID:19268536 | treatment, ISO PMID:19268536
- TRPC6: ISO PMID:29923767 | treatment, ISO PMID:22673147
- NPPA: IEP PMID:10404802; ISO PMID:10381153 | disease progression, IAGP PMID:15111511
- KLK1: EXP from CTD PMID:19516248; IDA PMID:17272402
- FGF23: severity, ISO PMID:23967103

Shown not to apply (14):
- ACE : no association, IAGP PMID:11938025; IAGP PMID:7729604
- ACE2 : no association, IAGP PMID:18235039
- ADIPOQ : no association, IAGP PMID:23260797
- AGT : no association, IAGP PMID:11938025
- APOE : no association, IAGP PMID:11495633
- CCR2 : no association, IAGP PMID:11756347
- GSTM1 (glutathione S-transferase mu 1): no association, IAGP PMID:19752172
- GSTT1 : no association, IAGP PMID:19752172
- IL1RN : no association, IAGP PMID:17286233
- MTHFR : no association, IAGP PMID:18280442
- NOS3 : no association, IAGP PMID:10741691
- NPPA : no association, IAGP PMID:9681733
- PON1 : no association, IAGP PMID:24100645
- UCP1 (uncoupling protein 1): no association, IAGP PMID:15120704
